microRNA set: Itga5
Species: Mus musculus
Database: miEAA, NPInter mature

microRNAs (33):
- mmu-miR-27b-3p
- mmu-miR-26b-3p
- mmu-miR-328-3p
- mmu-miR-669h-3p
- mmu-miR-342-3p
- mmu-miR-3475-3p
- mmu-miR-92a-2-5p
- mmu-miR-363-3p
- mmu-miR-326-3p
- mmu-miR-27a-3p
- mmu-miR-449a-5p
- mmu-miR-449b
- mmu-miR-34c-3p
- mmu-miR-207
- mmu-miR-449c-5p
- mmu-miR-325-3p
- mmu-miR-34b-3p
- mmu-miR-128-3p
- mmu-miR-152-3p
- mmu-miR-32-5p
- mmu-miR-25-3p
- mmu-miR-34a-5p
- mmu-miR-330-3p
- mmu-miR-26a-5p
- mmu-miR-148a-3p
- mmu-miR-137-3p
- mmu-miR-92a-3p
- mmu-miR-148b-3p
- mmu-miR-382-3p
- mmu-miR-367-3p
- mmu-miR-6395
- mmu-miR-1894-3p
- mmu-miR-92b-3p
